Organism: Homo sapiens
Source: Harmonizome dataset HPO Gene-Disease Associations
Set type: phenotype
Association: gene-phenotype associations by mapping disease genes to disease phenotypes
Measurement: association by data aggregation

Genes (11):
- RB1 (RB transcriptional corepressor 1)
- TCF4 (transcription factor 4)
- BRAF (B-Raf proto-oncogene, serine/threonine kinase)
- MAP2K1 (mitogen-activated protein kinase kinase 1)
- FGFR3 (fibroblast growth factor receptor 3)
- FGFR2 (fibroblast growth factor receptor 2)
- ADAMTSL2 (ADAMTS like 2)
- DIS3L2 (DIS3 like 3'-5' exoribonuclease 2)
- MAP2K2 (mitogen-activated protein kinase kinase 2)
- BMP2 (bone morphogenetic protein 2)
- KRAS (KRas proto-oncogene, GTPase)

Gene set: thickened helices
Increased thickness of thehelix of the ear. (Human Phenotype Ontology, HP_0000391)
Link: http://compbio.charite.de/hpoweb/showterm?id=HP:0000391
